Mental retardation short stature deafness genital
Homo sapiens, Enrichr library Rare Diseases AutoRIF Gene Lists

Set type: genes associated with a disease
Resource: https://amp.pharm.mssm.edu/geneshot/

Genes (9):
- BRAF (B-Raf proto-oncogene, serine/threonine kinase)
- CR2 (complement C3d receptor 2)
- HRAS (HRas proto-oncogene, GTPase)
- KRAS (KRas proto-oncogene, GTPase)
- MAP2K1 (mitogen-activated protein kinase kinase 1)
- MAP2K2 (mitogen-activated protein kinase kinase 2)
- PTPN11 (protein tyrosine phosphatase non-receptor type 11)
- RAF1 (Raf-1 proto-oncogene, serine/threonine kinase)
- SOS1 (SOS Ras/Rac guanine nucleotide exchange factor 1)
